DG(18:3n6/0:0/18:4n3)
Homo sapiens, Harmonizome dataset HMDB Metabolites of Enzymes

Link: http://www.hmdb.ca/metabolites/HMDB56304
Set type: metabolite
Association: protein-metabolite associations by manual literature curation
Measurement: association by literature curation

Genes (108):
- PRKCH (protein kinase C eta)
- PLCG1 (phospholipase C gamma 1)
- ROCK1 (Rho associated coiled-coil containing protein kinase 1)
- ARAF (A-Raf proto-oncogene, serine/threonine kinase)
- PRKD3 (protein kinase D3)
- TRPC3 (transient receptor potential cation channel subfamily C member 3)
- PLEKHM1 (pleckstrin homology and RUN domain containing M1)
- PRKCZ (protein kinase C zeta)
- ROCK2 (Rho associated coiled-coil containing protein kinase 2)
- DGKH (diacylglycerol kinase eta)
- UNC13C (unc-13 homolog C)
- ARHGEF2 (Rho/Rac guanine nucleotide exchange factor 2)
- LIPE (lipase E, hormone sensitive type)
- ARHGAP45 (Rho GTPase activating protein 45)
- PLCD1 (phospholipase C delta 1)
- DGAT2 (diacylglycerol O-acyltransferase 2)
- AGK (acylglycerol kinase)
- PRKD1 (protein kinase D1)
- DGAT2L6 (diacylglycerol O-acyltransferase 2 like 6)
- RASSF1 (Ras association domain family member 1)
- VAV2 (vav guanine nucleotide exchange factor 2)
- GAL3ST1 (galactose-3-O-sulfotransferase 1)
- CDS2 (CDP-diacylglycerol synthase 2)
- PLCE1 (phospholipase C epsilon 1)
- GMIP (GEM interacting protein)
- LIPF (lipase F, gastric type)
- MOGAT2 (monoacylglycerol O-acyltransferase 2)
- PLPP3 (phospholipid phosphatase 3)
- PRKCG (protein kinase C gamma)
- TRPC7 (transient receptor potential cation channel subfamily C member 7)
- AWAT2 (acyl-CoA wax alcohol acyltransferase 2)
- RASGRP4 (RAS guanyl releasing protein 4)
- KSR2 (kinase suppressor of ras 2)
- ARHGEF28 (Rho guanine nucleotide exchange factor 28)
- PLEKHM3 (pleckstrin homology domain containing M3)
- SGMS2 (sphingomyelin synthase 2)
- PNPLA3 (patatin like domain 3, 1-acylglycerol-3-phosphate O-acyltransferase)
- PRKCB (protein kinase C beta)
- ARHGAP29 (Rho GTPase activating protein 29)
- DGKK (diacylglycerol kinase kappa)
- LIPG (lipase G, endothelial type)
- TRPC6 (transient receptor potential cation channel subfamily C member 6)
- VAV3 (vav guanine nucleotide exchange factor 3)
- CDC42BPB (CDC42 binding protein kinase beta)
- PRKCD (protein kinase C delta)
- CDIPT (CDP-diacylglycerol--inositol 3-phosphatidyltransferase)
- PLCD4 (phospholipase C delta 4)
- CDC42BPG (CDC42 binding protein kinase gamma)
- MOGAT3 (monoacylglycerol O-acyltransferase 3)
- UNC13B (unc-13 homolog B)
- RAPGEF2 (Rap guanine nucleotide exchange factor 2)
- PRKD2 (protein kinase D2)
- CDS1 (CDP-diacylglycerol synthase 1)
- CIT (citron rho-interacting serine/threonine kinase)
- PLCD3 (phospholipase C delta 3)
- DGKB (diacylglycerol kinase beta)
- DEF8 (differentially expressed in FDCP 8 homolog)
- PNLIPRP3 (pancreatic lipase related protein 3)
- AWAT1 (acyl-CoA wax alcohol acyltransferase 1)
- DGKI (diacylglycerol kinase iota)
- PNPLA2 (patatin like domain 2, triacylglycerol lipase)
- PRKCE (protein kinase C epsilon)
- MOGAT1 (monoacylglycerol O-acyltransferase 1)
- PLCB3 (phospholipase C beta 3)
- PNPLA4 (patatin like domain 4, phospholipase and triacylglycerol lipase)
- DGKG (diacylglycerol kinase gamma)
- DGKQ (diacylglycerol kinase theta)
- CEL (carboxyl ester lipase)
- PCYT1A (phosphate cytidylyltransferase 1A, choline)
- PRKCA (protein kinase C alpha)
- DAGLA (diacylglycerol lipase alpha)
- PLCH1 (phospholipase C eta 1)
- DGKD (diacylglycerol kinase delta)
- LIPC (lipase C, hepatic type)
- PGS1 (phosphatidylglycerophosphate synthase 1)
- LPL (lipoprotein lipase)
- RASGRP2 (RAS guanyl releasing protein 2)
- BRAF (B-Raf proto-oncogene, serine/threonine kinase)
- TNS2 (tensin 2)
- SLC27A1 (solute carrier family 27 member 1)
- CHPT1 (choline phosphotransferase 1)
- UNC13A (unc-13 homolog A)
- PLCH2 (phospholipase C eta 2)
- PLCB1 (phospholipase C beta 1)
- PLPP1 (phospholipid phosphatase 1)
- SGMS1 (sphingomyelin synthase 1)
- DAGLB (diacylglycerol lipase beta)
- DGKA (diacylglycerol kinase alpha)
- PRKCI (protein kinase C iota)
- RAF1 (Raf-1 proto-oncogene, serine/threonine kinase)
- STAC3 (SH3 and cysteine rich domain 3)
- PLPP2 (phospholipid phosphatase 2)
- PRKCQ (protein kinase C theta)
- RASGRP1 (RAS guanyl releasing protein 1)
- DGAT1 (diacylglycerol O-acyltransferase 1)
- PNLIP (pancreatic lipase)
- PNLIPRP2 (pancreatic lipase related protein 2 (gene/pseudogene))
- AKAP13 (A-kinase anchoring protein 13)
- PLCG2 (phospholipase C gamma 2)
- DGKE (diacylglycerol kinase epsilon)
- MYO9B (myosin IXB)
- PLCB2 (phospholipase C beta 2)
- PNLIPRP1 (pancreatic lipase related protein 1)
- PLCB4 (phospholipase C beta 4)
- PITPNM1 (phosphatidylinositol transfer protein membrane associated 1)
- KSR1 (kinase suppressor of ras 1)
- CDC42BPA (CDC42 binding protein kinase alpha)
- PLCZ1 (phospholipase C zeta 1)
